GO term: positive regulation of hyaluronan biosynthetic process
Species: Rattus norvegicus
Database: Gene Ontology annotations
Description: Any process that activates or increases the frequency, rate or extent of hyaluronan biosynthetic process.
Identifier: GO:1900127
Synonyms: activation of hyaluronan anabolism; activation of hyaluronan biosynthesis; activation of hyaluronan formation; activation of hyaluronan synthesis; positive regulation of hyaluronan anabolism; positive regulation of hyaluronan biosynthesis
Parent terms: is a positive regulation of macromolecule biosynthetic process; is a positive regulation of carbohydrate metabolic process; is a regulation of hyaluronan biosynthetic process
Regulates: positively regulates hyaluronan biosynthetic process
Aspect: biological process
Evidence codes: IDA direct assay; IMP mutant phenotype; ISO sequence orthology; ISS sequence or structural similarity

Genes annotated directly (5):
- Pdgfb (platelet derived growth factor subunit B): involved in, ISS; ISO
- Ptger4 (prostaglandin E receptor 4): involved in, IMP PMID:17080198
- Egf (epidermal growth factor): involved in, ISO
- Has2 (hyaluronan synthase 2): involved in, IDA PMID:12186949; IMP PMID:17080198
- Nfkb1 (nuclear factor kappa B subunit 1): involved in, ISO
